# Catatonia

Organism: Homo sapiens
Source: Enrichr library DisGeNET
Set type: genes associated with a disease
Resource: https://www.disgenet.org

Genes (9):
DLL4, PANX2, PRODH, CNP, MLC1, SLC30A4, CHRM4, DRD4, GCH1
